Set: spinal column
Species: Homo sapiens
Database: Harmonizome dataset TISSUES Text-mining Tissue Protein Expression Evidence Scores
Description: The series of articulated vertebrae, separated by intervertebral disks and held together by muscles and tendons, that extends from the cranium to the coccyx or the end of the tail, encasing the spinal cord and forming the supporting axis of the body; the spine. (BRENDA Tissue and Enzyme Source Ontology, BTO_0000818)
Set type: tissue
Association: protein-tissue associations from automated text-mining of biomedical literature
Measurement: association by text-mining

Genes (1650):
IVD, BGLAP, COL6A1, PTH, ALB, ALPL, ALPG, ALPP, ACAN, MBP, APOE, HCRT, TTR, S100B, SHH, POMC, ENO2, CD4, IL6, CRP, MGAM, IGF1, TNF, LYZ, VDR,
MAPT, TF, PTGDS, HDX, B2M, CALCA, CD79A, IL1B, TNFRSF11B, BMP2, AQP4, NPS, CST3, TAC1, THUMPD1, CRH, GALP, TMTC1, ARAF, PAX1, MMP3, COL1A2, LEP, SST, AVP,
PRNP, RICTOR, INS, ACHE, NPY, LRP5, CHRD, SOX9, TGFB1, FTH1, BCHE, BACE1, MMP9, COL2A1, NHS, HPR, SOST, ADAMTS3, FN1, COL1A1, SHBG, MMP13, AGAP3, NGF, ADAMTS5,
RNASE3, APP, BMP7, ADA, COL9A2, ADAMTS4, ESR1, CXCL13, F2, CCL2, CXCL10, MGAT4C, TRIM37, DHFR, RNASEH2A, AFP, HP, FTL, ACE, COL9A3, NOG, RNASE1, PDYN, TIMP1, NOTCH1,
GLB1, IGFBP3, NDUFAB1, GAD2, GNRH1, UNG, ITGA2, SOD2, LALBA, CCR5, TXNDC9, NEFH, GLA, ATN1, TXN, BDNF, IDH1, GFAP, RHO, DBH, MANBA, AQP1, CP, PSEN1, S100G,
CALM2, CALM3, CALM1, MOG, IRF6, TRH, DNAH8, PHF12, HSF4, BMP4, AGPS, CARTPT, CCDC34, MMP2, ACP3, MB, ERVW-1, DLD, IDH2, VCAN, SNRPA, IL1RN, CXCL8, AVPR2, PNMA2,
PAX3, MMP1, HTRA1, FGF1, LGALS7, ZBTB40, KLK6, TNFSF11, SPTAN1, IFNB1, FGF2, BGN, NUDT3, CD248, CLU, GCNT4, GCNT2, TH, TSPO, PNOC, CD6, MNX1, GCH1, SMUG1, TNFRSF1B,
PLAT, IL1A, TPI1, IL2RA, GOT2, DCN, CLEC10A, PTMS, FOXF1, LIG3, KNG1, CLEC3A, CA2, PRL, CASP3, TTN, IL2, CCK, PLA2G1B, GCNT1, AHSG, DLL1, AMPD2, CLEC2B, HLA-C,
PHGDH, GC, CCDC170, APOA1, MYOD1, LIG1, FOXA2, L2HGDH, MAG, EDN1, CD19, ICAM1, TP53, SRY, KLK8, EGFR, TLR9, FMOD, AASDHPPT, CSF3, NF1, YWHAQ, CILP, SLC51A, REN,
UNCX, HGD, IL10, LDLR, PTGS2, CLEC3B, GCM2, DBI, FOS, MESP2, CHRNA4, SPP1, TOP1, PAX9, PIK3C2A, PICALM, UBC, AGT, NPPA, CRLF1, CYB5A, LAP3, SORL1, ABCB1, ARHGDIA,
PTCH1, CST7, VGF, TBX6, TNC, DKK1, DPYSL5, CTSB, CTSK, HMGA2, SERPINC1, FABP3, PLG, SATB2, LIG4, KRAS, C9orf72, ASRGL1, NLE1, MME, CHIT1, RALA, RPS27A, FBN1, ADCK2,
UBB, SUMF2, NCAM1, CARD17P, MTHFR, IFNA1, B3GAT1, HRAS, TNFRSF11A, LGI1, GALNS, ADSL, LUM, PSEN2, IGFBP2, MMD, LPA, CSF2, GDNF, CD27, SLC2A1, VEGFA, PGRMC1, GOT1, C1QTNF5,
CCL3, GDF5, CD68, FUS, GSN, DOCK11, SULT2A1, CD44, CYS1, LAX1, OPRM1, SLC4A5, TOMM40, VCP, QARS, CXCR3, GYPA, IGFBP1, OMD, APOD, CAT, CASR, DECR1, COL11A2, GRN,
COL11A1, F3, FGF23, PTPRN2, FKBP1A, TRPC3, GAL, SDSL, TLR2, SERPINB1, HSPA4, FGF8, FBN2, TYR, NTS, SRC, COMP, SNX22, FGFR2, PIK3CG, SSU72, MYF5, PENK, POLR2A, FOXM1,
CSTB, ERBB2, COL11A2P1, PLN, VCAM1, IAPP, PDCL, TGFB2, SLC7A11, CHI3L1, HAUS2, MARS1, FASLG, QDPR, CALCR, GBA1, GHRL, COMT, NEUROD1, DDC, DNTT, ENPEP, TIMP2, HLA-B, GAP43,
CD34, ENGASE, RPL10, KLK3, SELE, DAND5, CIAO2A, NOCT, DPEP1, MRAP, KIAA1217, PAF1, CDR2, MSGN1, LIF, LTF, PROS1, SLC4A10, GZMM, TGFB3, MMP7, GCAT, MAOB, CHGB, ONECUT3,
ACYP1, GET4, WNT1, CCL4, RUNX2, C8orf34, EN2, VIP, ESR2, DLL3, IL4, C5AR1, ACYP2, CSN1S1, TNFSF13B, LEPR, MMP8, CXCL9, SH2D3C, WLS, IDO1, GUSB, HPX, TIMP3, PTS,
HSPD1, FGF7, GRP, RNH1, MMP12, PRRC2A, ALDH5A1, MRI1, GYPC, MAOA, TLR4, MS4A1, SYP, CHGA, PTN, ARG2, TPM1, CBL, TARDBP, LBR, MUC1, PTH1R, F9, SCG5, CRYGD,
SCP2, PPT1, MATN1, AR, KL, WNT3A, FOLR1, EXTL3, TNFRSF1A, IGF2, MGAT5, ANKH, MYLK, TAP1, HMGB1, MUC7, CYP46A1, PPY, BACE2, OXT, MPIG6B, SLC22A8, CCL5, TACR1, APOA4,
TPP1, EEF1A1, ATP12A, SH3BP5, GCDH, GLUL, SPARCL1, ATP4A, CR1, LTA, EIF4G2, SYNRG, CDR1, APOB, CBS, IL31RA, GAMT, COL9A1, GAPDH, FGF10, CCR2, PNPO, TAT, CNDP1, TRPC7,
PARP16, PSENEN, SPARC, CD7, SH2D3A, NCOA1, D2HGDH, TEF, PIR, POLG, PPIA, BAX, SERPIND1, GGT1, GCG, HLA-DRB5, SCN2A, GHRH, GLI3, CTSC, MMP14, UBE2K, C3, FST, PTHLH,
AKT1, MET, SERPINH1, SLC15A2, LHX3, SEBOX, FDPS, DPCD, ADAMTS2, TPH1, CHAT, MUC2, RPL11, MRGPRD, LCN1, CA1, PYCR1, SLC1A2, ISL1, ATP6AP1, MR1, IL6R, TFRC, DNAAF19, ADSS2,
CD22, ANG, NEFM, BOC, PDGFB, RBFOX3, SELL, KNTC1, ALLC, SPR, FABP6, LEFTY2, BRIX1, PLAU, DMRTA1, LEFTY1, AMPH, CTSD, CPB1, LFNG, RPS15, MPO, LY96, FLNA, KMO,
WRNIP1, LSS, MIB2, APLP1, NKX2-1, LGALS3, MSX1, EN1, MC4R, GP2, ME3, GML, DAG1, PARP8, TPRG1L, DPYD, ANK1, HLA-A, MGP, FGFR3, MUC5B, ACKR1, VSNL1, SETD1A, MEGF6,
TAF9B, SOX6, GSTA1, XPA, PIDD1, NTF3, PDSS1, OGT, TES, YWHAB, CNTNAP2, DNM2, TBX1, CXCL12, CANT1, ELANE, CXCL11, CNTF, GSTA2, PMP2, AARS1, CRYAB, REXO2, YARS1, ALK,
GSTA4, TBP, MRPL58, HEXA, INA, AMBP, CHURC1, SNRNP70, IARS1, ABCG2, ALDH7A1, CASP5, GSTA3, PC, PDLIM7, PAH, TSEN34, C4A, ARSA, CD5, ERCC6L, PTK7, CAMP, CASP8, DYNLL1,
PGK1, APOA2, JUN, LRG1, PTGES, DNAH2, HAS1, AFM, ENO1, APCS, PIN4, MAP2, LARS1, SCX, ACVR1, CTSS, GPX1, FLNB, FARSB, CD69, MEOX2, ATP7A, MUSTN1, CLDN11, STARD3NL,
SNORD52, IDUA, LGALS1, RNASEH1, GTF2B, MYOG, ASIC3, CCL11, ADM, PARP6, HCRTR2, PGF, APEH, MIER1, CER1, AAMDC, DRC10, GTF3A, PLTP, UGCG, BIN1, CDSN, ZNF219, IHH, GRAP2,
GRIN2B, WRAP73, TGM5, HTN3, VIM, ADAR, AGA, WT1, GDF6, SIK1, MIF, FYN, CALHM1, ADAM17, GYPE, SARS1, GPX5, VWF, CASP9, IL17A, PFN2, ADAM10, PIM1, PREP, CRYGS,
GPX4, CHD7, ZNF347, TGFBR2, FARS2, CCR3, OR10K1, DCP1A, APOH, TSKU, RPS19, UTS2, ABCC1, TBX15, DDX21, IBSP, CPSF4, NCK2, CRYGB, NES, CCN2, NR3C1, CXCL1, PITX2, ASPH,
LBP, CRIM1, FGD1, AOAH, CDH2, PYY, FOLH1, UBTD2, NOVA2, ACTG1, BEND6, IGKV1-17, B4GALNT2, JAG2, GLRX, F8, GLI2, METAP2, AGRP, LDHA, COG8, DLEU1, CCL17, CA3, CAPN1,
RFLNB, SDC4, YWHAG, PER1, CLCN7, NF2, PSPH, CHAD, DTNBP1, EIF2B4, SFTPB, CCR1, IGF1R, HIF1A, MECP2, GALNT1, LCK, CKB, TXNL4B, NMT1, PIN1, PPIG, CNP, RCVRN, DRD2,
METAP1, OTX2, CD38, HTRA3, PARP15, CDH1, RFX3, POLI, SPTLC3, CDX2, GNB1, PCLAF, AKR1B1, GRIN2A, SELPLG, GLI1, HYLS1, TLR7, CTSL, CD59, UCHL3, TRPC4, CWC15, TSEN2, HPSE2,
IFNA2, MTCP1, CPA2, HIP1, SDF4, CNR1, KYNU, IL1R2, MEFV, SCN10A, DHX40, IGKV1-5, OPRL1, AMD1, FOXD3, SOCS3, MDM2, SRSF1, PLA2G2A, HLA-DMA, POLL, SOD1, PCSK1N, GALC, NONO,
CA5BP1, PARK7, NDST1, IGFBP6, PAX7, WDFY2, PFN1, CDK2, LIM2, IGFBP5, ZNF512, EXT1, SERPINE1, GJB6, EDA, CD86, SLC17A5, TCERG1, RPS8, NTSR1, SPSB1, YWHAE, ANKRD11, NME1-NME2, MTR,
THY1, MX1, HTR1A, RPL13A, FGF4, NELFCD, RBM45, ZKSCAN7, ADORA2A, CATSPERB, AAAS, NGFR, TOB1, DPP4, TG, MLX, PLA2G7, HDAC9, RIPPLY1, BMP6, TLN2, NIN, B4GALT6, LRRK2, BBS2,
ARPP21, PNMA1, ALKBH2, PTPN11, IVL, CDK2AP1, PCNA, PERP, DNA2, ACTB, EDNRA, FUT4, EDEM2, SLCO4A1, SERPINA1, IFT122, NRCAM, PPARG, CCL13, FEN1, CDX4, FES, CCDC18, MRPL49, STX8,
LGALS9C, MATK, NRAS, PAX2, LAMB2, HOXC8, LGMN, DMD, USP25, UBLCP1, RFLNA, RAF1, CA12, UBA52, DYNLT1, CCL22, S100A1, PTPRC, DHDDS, CDA, MAP4, HLA-G, SCG2, DISP1, PRDX5,
FXYD1, PARP1, IDH3G, PRTN3, BTNL2, PDCL2, SETD2, GYG1, LIAS, NME2, RNF34, CPB2, ENPP1, CGA, PPARGC1B, CD80, PSMD4, RHAG, BMP2K, EYS, ERCC1, C1S, SRP9P1, SRP9, ITGAM,
CALB1, CNTN1, ZNF410, MYC, ABCB6, TYRL, LCN2, CLN6, DEGS2, INSR, SELP, HLA-DRB4, NPTXR, FECH, TXNDC17, ARHGAP26, CNTN2, NOL3, SAMM50, IDH3A, AIF1, AADAT, OCLN, FGFR1, ASPN,
STAT3, FRZB, CAGE1, RAB8A, LOXL1, MPG, PRF1, EIF2B1, SURF1, CTRL, MESP1, SLBP, BCL2L1, PARP14, NDUFB9, FBXO17, CRYAA, CDH4, GUCA1A, ADAMTSL2, SMARCA2, FYTTD1, EPOR, PTPRD, EPDR1,
PNMT, GLS2, ATF3, DIS3, FDXR, VASN, GLDC, CX3CR1, PTGS1, AP1M2, PLA2G10, FOXJ1, FBLN1, CFB, PPP1R12A, DNMT3B, REL, SLC6A4, GREM2, IDH3B, PTPN13, PNLIP, CLDN5, ULK4, HTT,
CTBP2, HSPG2, SMAD2, PVALB, ATM, GABBR1, CRHR1, FDX1, MYD88, KRT8, FAAH, EEF1A1P6, CFH, TOP3A, IDE, GNAS, ADO, CPA6, HSCB, DUT, HNRNPH2, CARS1, HBB, SMO, CDK20,
AP2M1, FICD, HPGDS, HOXB1, PDXK, GPI, PRG4, RETN, LOX, PKD2L1, CTSA, SIAE, HEXB, HBA2, MT2A, H2AC20, AGER, NOS2, H2AC18, H2AC19, COL10A1, IL18, EMILIN1, HOXB9, ALG11,
MC3R, RBP1, COPZ1, CCL19, MRS2, PSD, FKBP10, ANXA5, VPS4A, FKBP4, EDEM3, KIF3A, MOCS1, ADI1, PAM, PTGDR, SLC46A1, SP7, FANCL, XPNPEP1, TJP1, OR13H1, ARMC1, GTF2H5, LCAT,
F5, BLOC1S6, CEP192, GDF7, FURIN, PTBP1, KLK1, RPS5, MARCHF6, FOXP2, CCR7, GCSH, CGB7, SAA1, KAT8, MYF6, IGHV4-39, TREX1, SMR3A, AGL, CRABP1, NCR3, BRIP1, CGB5, SET,
IFITM1, CCL4L2, FSD1, SPAG16, TBX4, SLC25A3, HCK, JMJD6, F10, HGF, CD40, CCL18, FTSJ1, TECRL, OR4F29, DPAGT1, LRP6, TP63, TPO, CCL4L1, RTN4, RB1, SEC24D, HSP90AA1, ADORA1,
CACNA1B, CNOT2, SLCO1C1, PRR14, GPAM, EPO, COPG1, CA10, SLC6A8, PHF1, CABIN1, OCM2, EIF2B5, WNT6, CDIPT, RND2, TPH2, ETFA, CIBAR1, FUT2, PKM, LGALS4, OCM, FXYD5, DAO,
CGB3, MEOX1, ZAN, MCM8, PPBP, TRPS1, CGB8, CORT, TMEM9, CKM, PSAP, PMF1, SLC7A14, PTPN1, RNASE2, PDE9A, HTR3A, PRMT1, DNAJC5, SGSH, IMPA1, MDH1, LDHC, ATP11A, BEST1,
CSN2, CNTN3, PTPN12, PLEK, TIMP4, IGHV3-30, SRRM1, SERPINA7, P4HB, KLK2, TRPC4AP, MIA, MUC3A, CHST3, MBOAT7, SLC25A20, TJP3, BTD, PUF60, AMY2A, MTOR, BCL2, CEP350, SCO2, CDC5L,
ACVR1B, CD40LG, CELSR3, DCDC1, HOXC6, SMPD1, SMAD3, MEA1, CSTA, COL18A1, BAGE3, ZNF587, PTEN, APTX, GRB2, PNKP, ASPSCR1, ALOX12, ACE2, CX3CL1, ENPP2, SLC6A19, NDUFB8, CCL8, RPIA,
PRKAR1A, USH2A, ABRA, ADGRL4, AKAP13, L1CAM, NPC1, AGO2, CD52, SLC20A2, NDUFB11, CYP2D7, LDB1, TKT, AZGP1, PSMD13, CEP70, KRT19, COL5A1, CREB1, TBC1D8, OPN3, LHFPL5, IFNG, MYRF,
SPIN4, PAX6, PCDHGA10, COX5A, OR10T2, SIX1, NKX2-2, CTSG, PRPF8, EIF3K, SH3TC2, MSMB, CYP2D6, SAMHD1, VTA1, MATN3, QTRT1, AQP3, DENND2B, ECRG4, OTOR, HAT1, DZIP1, MBTPS1, FRY,
MYL12A, ROM1, MLC1, CA6, MOGS, BASP1, CASP4, HVCN1, SEMA3A, TST, TBX18, C1orf167, TRAM1, MYBPC3, FOXL1, WNT11, GALE, CSK, COX17, CLSTN1, FOLR2, PPIL1, FANCB, NPFF, HAND2,
ACOT7, RPS12, FGF9, UPB1, ANXA4, SCN3A, NOS3, E2F5, MON1A, AKAP11, HSPA8, MGAT2, KLF11, SHE, CASP7, ARHGEF1, CARS2, COCH, ZP3, METTL14, PROC, TARBP2, HPSE, RRM2, INMT,
THBD, CA4, AATF, YWHAH, SDC2, CACNA1A, CDKN2A, TCHH, NFAT5, CYP11B2, ADD3, SFRP2, MAPK14, CEP63, NRGN, CHN1, VRK1, PLB1, BECN1, SLC34A1, TSEN54, GNPAT, DCTN1, LHX1, SCN8A,
ENY2, TAPT1, ADAMTS12, NCAN, CAV1, DDAH2, SLC6A6, STX2, CNMD, P4HTM, UBA5, NCKAP5, CHL1, NR3C2, HMGB3, LCT, JAG1, PCSK9, WNT10A, FOXC2, PORCN, FBLL1, ECE1, GSK3B, MTM1,
SERPINA4, ESYT1, RBP2, GRB14, WARS1, A4GALT, COA8, HDLBP, ACSF2, STARD4, M6PR, HIP1R, PLP1, PLCH2, SRFBP1, FLT3, PRSS1, PNPT1, RER1, PACS2, TIMM8A, TOX, HOPX, BAZ2A, NOC2L,
OXSM, PLOD1, GPAT3, GRM1, MAN1A1, ATOX1, PCOLCE, CYCS, TPMT, DICER1, OGG1, PF4, CCKAR, NTHL1, H3C7, H3C8, H3C4, H3C12, H3C11, BOLA3, SUB1, IL5, AP2A2, CA11, P4HA3,
CCN3, SAP30L, TP53AIP1, RSPO4, CBX8, LTBP3, ADAMTS1, LTBP2, MMP27, GPC3, HAS2, B3GAT3, ADAMTS14, BMPR1B, ADAMTS7, TERT, HMX2, APBA3, NCDN, GDF1, MIR10B, IFITM3, SLC35E2B, GRHL2, GRHL3,
P4HA1, ADHFE1, P4HA2, ATG3, EIF2AK3, RHOA, OFD1, COL6A2, NOL9, KRT18, SIRT1, ADAMTS8, BNIP3, ZP2, EGLN3, CD24, IRX1, BCAM, AARD, DSC2, ZFP64, SPRY1, TBX2, MSX2, AMHR2,
AMER1, HOXA5, ASIC1, VPS26C, ONECUT1, EPYC, ZC3H13, SCG3, OPN5, SOX5, STX11, IRX3, NKX3-2, C9, ITM2B, IGHM, KRT75, SLC45A1, CAVIN1, TUB, MS4A4A, CYFIP2, PRAMEF12, SAP30, RAX2,
OTUD4P1, EMP1, OTUD4, DCXR, NPPC, ENOSF1, NHLH2, CLEC11A, COL24A1, VMAC, FOXD4, COL5A2, PRB3, APBB1, GLYATL1, RMND5A, OTUD7B, DERA, SETDB2, TECR, THEM5, CACNA1F, AAMP, HUS1, AP1S2,
SLCO1A2, ZIC3, CNOT1, CES4A, CLCN2, RCHY1, GRK4, CYREN, CLDN22, TFG, CCDC3, LTV1, CLDN12, TREML2, SMARCD3, PCM1, SEPTIN2, KLHL31, HERC1, FETUB, EDN3, KIF1B, P3H1, CYP26C1, SACS,
COL27A1, PHYH, ARMC10, FLRT1, SEMA6D, DNER, CFL2, VGLL1, VENTX, PRLH, VGLL4, OXTR, RNASEH2B, TBX22, COL5A3, DAAM1, PLA2G5, CASS4, KREMEN1, TTLL6, UNC13D, BIN3, SH2B1, ITPA, HOXB4,
TNFRSF9, C6, ROS1, HS6ST1, KIF21A, DDX46, DCD, MPPED2, IRX4, EPRS1, SNIP1, UCHL1, STK36, C1QTNF12, TALDO1, ITGA4, ACVR2A, TBX5, SAG, KYAT1, SVOP, EOMES, COLQ, UCMA, NDN
